GO term: voltage-gated monoatomic ion channel activity
Species: Aspergillus nidulans FGSC A4
Database: Gene Ontology annotations
Description: Enables the transmembrane transfer of an ion by a voltage-gated channel. An ion is an atom or group of atoms carrying an electric charge by virtue of having gained or lost one or more electrons. A voltage-gated channel is a channel whose open state is dependent on the voltage across the membrane in which it is embedded.
Identifier: GO:0005244
Synonyms: voltage gated ion channel activity; voltage-dependent ion channel activity
Parent terms: is a monoatomic ion channel activity; is a voltage-gated channel activity
Child terms with annotated genes: voltage-gated monoatomic anion channel activity (4); voltage-gated monoatomic cation channel activity (2)
Aspect: molecular function
Evidence codes: IEA electronic annotation

Genes annotated directly (1):
- yvc1 (protein yvc1): enables, IEA

Further genes annotated to more specific terms (6):
ANIA_02251, ANIA_02308, ANIA_04402, ANIA_05167, ANIA_06909, cch1
